Charcot-Marie-Tooth disease type 4B1
Drosophila melanogaster, Alliance of Genome Resources disease annotations

A Charcot-Marie-Tooth disease type 4 that has material basis in mutation in the gene encoding the myotubularin-related protein-2 (MTMR2).

Identifier: DOID:0110191
Synonyms: autosomal recessive Charcot-Marie-Tooth disease with focally folded myelin sheaths type 4B1; Charcot-Marie-Tooth disease, demyelinating, type 4B1; Charcot-Marie-Tooth disease, type 4B; Charcot-Marie-Tooth neuropathy, type 4B1; CMT4B; CMT4B1
Parent terms: is a Charcot-Marie-Tooth disease type 4; is a autosomal recessive disease
Evidence codes: IEA electronic annotation

Associated genes (1):
- mtm (myotubularin): implicated, CEA (mtm<null>) PMID:36285521; CEA (mtm<ΔN>) PMID:36285521; CEA (mtm<ΔC>) PMID:36285521; 1 more | implicated via orthology, IEA based on MTMR2 (Hsa), Mtmr2 (Mmu)
